microRNA set: Frontotemporal lobar degeneration
Species: Homo sapiens
Database: miEAA, MNDR precursor

microRNAs (417):
hsa-mir-744, hsa-mir-522, hsa-mir-1260a, hsa-mir-133b, hsa-mir-204, hsa-mir-326, hsa-mir-524, hsa-mir-449a, hsa-mir-193b, hsa-mir-324, hsa-mir-409, hsa-mir-184, hsa-mir-148b, hsa-mir-374a, hsa-mir-504, hsa-mir-15b, hsa-mir-637, hsa-mir-484, hsa-mir-636, hsa-mir-544a, hsa-mir-130b, hsa-mir-520g, hsa-mir-2355, hsa-mir-501, hsa-mir-942,
hsa-mir-197, hsa-mir-3186, hsa-let-7e, hsa-mir-21, hsa-mir-154, hsa-mir-1909, hsa-mir-296, hsa-mir-647, hsa-mir-527, hsa-mir-625, hsa-mir-142, hsa-let-7g, hsa-mir-432, hsa-mir-205, hsa-mir-132, hsa-mir-570, hsa-mir-591, hsa-mir-557, hsa-mir-500b, hsa-mir-1179, hsa-mir-99b, hsa-mir-455, hsa-mir-642a, hsa-mir-92b, hsa-mir-718,
hsa-mir-196b, hsa-mir-663a, hsa-mir-410, hsa-mir-520a, hsa-mir-125a, hsa-mir-545, hsa-mir-502, hsa-mir-212, hsa-mir-589, hsa-mir-378i, hsa-mir-33b, hsa-mir-1305, hsa-mir-10b, hsa-mir-136, hsa-mir-675, hsa-mir-372, hsa-mir-708, hsa-mir-32, hsa-mir-421, hsa-mir-301b, hsa-mir-362, hsa-mir-564, hsa-mir-30d, hsa-let-7i, hsa-mir-561,
hsa-mir-766, hsa-mir-300, hsa-mir-377, hsa-mir-519e, hsa-mir-342, hsa-mir-495, hsa-mir-200c, hsa-mir-18b, hsa-mir-654, hsa-mir-572, hsa-mir-361, hsa-mir-523, hsa-mir-4306, hsa-mir-577, hsa-mir-302f, hsa-mir-338, hsa-mir-1296, hsa-mir-206, hsa-mir-151b, hsa-mir-335, hsa-mir-552, hsa-mir-451b, hsa-mir-944, hsa-mir-483, hsa-mir-302a,
hsa-mir-34c, hsa-mir-411, hsa-mir-616, hsa-mir-302d, hsa-mir-520b, hsa-mir-147a, hsa-mir-379, hsa-mir-518b, hsa-mir-503, hsa-mir-299, hsa-mir-422a, hsa-mir-711, hsa-mir-498, hsa-mir-520d, hsa-mir-1247, hsa-mir-107, hsa-mir-627, hsa-mir-1273c, hsa-mir-1228, hsa-mir-499a, hsa-mir-511, hsa-mir-493, hsa-mir-224, hsa-mir-301a, hsa-mir-2110,
hsa-mir-149, hsa-mir-1275, hsa-mir-370, hsa-mir-155, hsa-mir-491, hsa-mir-1245b, hsa-mir-599, hsa-mir-383, hsa-mir-323b, hsa-mir-1224, hsa-mir-608, hsa-mir-29c, hsa-mir-135b, hsa-mir-320a, hsa-mir-202, hsa-mir-345, hsa-mir-215, hsa-mir-93, hsa-mir-621, hsa-mir-10a, hsa-mir-542, hsa-mir-510, hsa-mir-200a, hsa-mir-221, hsa-mir-506,
hsa-mir-652, hsa-mir-30a, hsa-let-7c, hsa-mir-657, hsa-mir-516a-2, hsa-mir-3196, hsa-mir-617, hsa-mir-610, hsa-mir-143, hsa-mir-382, hsa-mir-449c, hsa-mir-513c, hsa-mir-612, hsa-mir-518c, hsa-mir-516a-1, hsa-mir-569, hsa-mir-369, hsa-mir-127, hsa-mir-519c, hsa-mir-638, hsa-mir-325, hsa-mir-595, hsa-mir-378e, hsa-mir-30b, hsa-mir-223,
hsa-mir-760, hsa-mir-1301, hsa-mir-431, hsa-mir-1286, hsa-mir-622, hsa-mir-98, hsa-mir-615, hsa-mir-433, hsa-mir-375, hsa-mir-191, hsa-mir-1297, hsa-mir-378f, hsa-mir-1231, hsa-mir-378b, hsa-mir-1183, hsa-mir-3163, hsa-mir-26b, hsa-mir-659, hsa-mir-3151, hsa-mir-198, hsa-mir-365a, hsa-mir-363, hsa-mir-320e, hsa-mir-603, hsa-mir-30e,
hsa-mir-188, hsa-mir-600, hsa-mir-29a, hsa-let-7b, hsa-mir-137, hsa-mir-183, hsa-mir-1323, hsa-mir-139, hsa-mir-302b, hsa-mir-1256, hsa-mir-214, hsa-mir-371a, hsa-mir-200b, hsa-mir-222, hsa-mir-216b, hsa-mir-513b, hsa-mir-539, hsa-mir-619, hsa-mir-96, hsa-mir-767, hsa-mir-99a, hsa-mir-517a, hsa-mir-147b, hsa-mir-635, hsa-mir-765,
hsa-mir-1227, hsa-mir-602, hsa-mir-518f, hsa-mir-1290, hsa-mir-27a, hsa-mir-423, hsa-mir-1287, hsa-mir-27b, hsa-mir-1246, hsa-mir-571, hsa-mir-211, hsa-mir-1303, hsa-mir-655, hsa-mir-297, hsa-mir-494, hsa-mir-100, hsa-mir-1249, hsa-mir-584, hsa-mir-187, hsa-mir-1915, hsa-mir-933, hsa-mir-425, hsa-mir-95, hsa-mir-574, hsa-mir-671,
hsa-mir-145, hsa-mir-22, hsa-mir-106a, hsa-mir-487b, hsa-mir-451a, hsa-mir-548c, hsa-mir-28, hsa-mir-567, hsa-mir-331, hsa-mir-668, hsa-mir-146b, hsa-mir-339, hsa-mir-505, hsa-mir-376b, hsa-mir-532, hsa-mir-17, hsa-mir-508, hsa-mir-4257, hsa-mir-646, hsa-mir-551a, hsa-mir-629, hsa-mir-1471, hsa-mir-1258, hsa-mir-216a, hsa-mir-1266,
hsa-mir-378a, hsa-mir-507, hsa-mir-592, hsa-mir-302c, hsa-mir-519b, hsa-mir-628, hsa-mir-640, hsa-mir-130a, hsa-mir-605, hsa-mir-181d, hsa-mir-23b, hsa-mir-151a, hsa-mir-15a, hsa-mir-18a, hsa-mir-1229, hsa-mir-662, hsa-mir-632, hsa-mir-20a, hsa-mir-658, hsa-mir-497, hsa-mir-429, hsa-mir-365b, hsa-mir-758, hsa-mir-346, hsa-mir-518e,
hsa-mir-650, hsa-mir-582, hsa-mir-33a, hsa-mir-150, hsa-mir-373, hsa-mir-598, hsa-mir-340, hsa-mir-520h, hsa-mir-449b, hsa-mir-376c, hsa-mir-661, hsa-mir-601, hsa-mir-134, hsa-mir-485, hsa-mir-1245a, hsa-mir-590, hsa-mir-185, hsa-mir-544b, hsa-mir-769, hsa-mir-144, hsa-mir-146a, hsa-mir-2861, hsa-mir-648, hsa-mir-181c, hsa-mir-454,
hsa-mir-34b, hsa-mir-31, hsa-mir-23a, hsa-mir-378g, hsa-mir-450b, hsa-mir-448, hsa-mir-192, hsa-mir-642b, hsa-mir-874, hsa-mir-19a, hsa-mir-583, hsa-mir-614, hsa-mir-611, hsa-mir-195, hsa-mir-490, hsa-mir-182, hsa-mir-593, hsa-mir-660, hsa-mir-378c, hsa-mir-1236, hsa-mir-1207, hsa-mir-1827, hsa-mir-575, hsa-mir-298, hsa-mir-938,
hsa-mir-1202, hsa-mir-210, hsa-mir-25, hsa-mir-3940, hsa-mir-630, hsa-mir-489, hsa-mir-381, hsa-mir-935, hsa-mir-1180, hsa-mir-126, hsa-mir-873, hsa-mir-208a, hsa-mir-1299, hsa-mir-520e, hsa-mir-199b, hsa-mir-500a, hsa-mir-663b, hsa-mir-517c, hsa-mir-328, hsa-mir-34a, hsa-mir-140, hsa-mir-488, hsa-mir-1293, hsa-mir-548b, hsa-mir-190b,
hsa-mir-152, hsa-mir-141, hsa-mir-217, hsa-mir-193a, hsa-mir-452, hsa-mir-1322, hsa-mir-330, hsa-mir-922, hsa-mir-208b, hsa-mir-190a, hsa-mir-885, hsa-mir-106b, hsa-mir-323a, hsa-mir-624, hsa-mir-487a, hsa-mir-186, hsa-mir-302e, hsa-mir-1469, hsa-mir-1271, hsa-mir-3148, hsa-mir-384, hsa-mir-596, hsa-mir-641, hsa-mir-122, hsa-mir-520f,
hsa-mir-520c, hsa-mir-1234, hsa-mir-492, hsa-mir-1181, hsa-mir-499b, hsa-mir-424, hsa-let-7d, hsa-mir-633, hsa-mir-378h, hsa-mir-374b, hsa-mir-148a, hsa-mir-519d, hsa-mir-526b, hsa-mir-337, hsa-mir-20b, hsa-mir-525, hsa-mir-367
